Organism: Drosophila melanogaster
Source: Gene Ontology annotations
Aspect: cellular component
Evidence codes: IBA biological aspect of ancestor

Genes annotated directly: part of, IBA (5):
LSm7 LSm3 LSm1 CG10418 CG6610

GO term: Lsm1-7-Pat1 complex
A conserved, heteroheptameric, cytoplasmic protein complex composed of Lsm1, Lsm2, Lsm3, Lsm4, Lsm5, Lsm6, Lsm7, and Pat1, or orthologs thereof, that shows a strong binding preference for oligoadenylated RNAs over polyadenylated RNAs. May bind further associated proteins. Facilitates the deadenylation-dependent decapping of mRNA in the P-body thereby regulating mRNA decay and subsequent degradation by the 5' to 3' pathway.
Identifier: GO:1990726
Parent terms: is a Sm-like protein family complex
